migratoryinvasive
Homo sapiens, Harmonizome dataset GeneRIF Biological Term Annotations

Set type: biological term
Association: gene-biological term associations from literature-supported statements describing functions of genes
Measurement: association by literature curation

Genes (7):
CCN2 ITGAV ITGB3 KDM6B MAPK1 PTEN S100A4
